Organism: Mus musculus (genes given as human orthologs)
Source: Harmonizome dataset Allen Brain Atlas Adult Mouse Brain Tissue Gene Expression Profiles
Set type: tissue
Association: gene-tissue associations by differential expression of gene across tissues
Measurement: gene expression by in situ hybridization

High expression (448):
ENTREP2, SSTR4, GPR161, NMT1, ARL15, ARHGAP12, BRD9, SPINK8, SH3RF1, TSPAN13, ELFN2, RAB8B, SLC9A2, ERN2, ZDHHC2, IQGAP2, FIBCD1, TMEM167B, KLK8, RGS14, CDC25B, SEMA3E, PKP2, ARPC5, ZER1,
ZRANB3, EPS15, BRAF, KSR1, GABRA2, CHRD, GNAQ, ZDHHC7, RCHY1, KCTD13, EXOC6B, GRIN2A, PLXNA1, CNIH2, MATN2, BAG5, SERTM1, SEPTIN9, CSTF2T, PDE11A, CNKSR2, CSNK1A1, NBEA, PLPBP, DDHD2,
ZNF182, PTPRG, DOCK4, GNG10, FOXG1, ARHGAP39, SIPA1L3, MICAL2, HUNK, NEUROD6, GRIA1, AKT3, TAOK1, DIO3, CTTN, NFKBIZ, ADCY9, SLC8A1, RBM22, THPO, CD8A, ALOX12B, NSMCE3, SLC35F5, ABHD17C,
MTMR1, SH3BP5, MRPL53, HEBP1, DYRK2, ABI1, FBN2, GBP3, GNPTAB, TFDP2, FLAD1, GPT2, MRPL11, LYPLA2, STXBP5, SLC36A2, JPH4, STIM2, GABRB3, DARS1, MMD, TBC1D1, DIMT1, DLGAP1, GPKOW,
PRKAG2, ZHX3, TLE1, CCNG2, PRRC1, HARBI1, MED14, KCNJ6, MAN1A1, CACNG8, GMPPB, SLC26A4, SNX2, TPM3, RUNX2, CRMP1, OTUB2, NR3C2, FER, RB1, BCL9, CLOCK, LACC1, XTBD1, CAMKK1,
EFNA3, GALNTL6, IPO11, QRICH1, PARP1, ZNF277, BTBD9, ZDHHC23, CELF5, ESYT2, CD40, COL20A1, INSIG2, EPHA7, PFN1, KPNA3, HIPK4, PTPRU, CRIM1, COQ8A, POLE4, MAPK7, IRAG2, GALNT17, U2AF2,
TRPC4, SHISA6, PIBF1, LPL, SLC1A1, KBTBD7, LRRN2, CLCN2, TMEM200A, FOXN2, OCIAD2, TNRC6C, ARHGEF25, GALNT9, ACTR3, PCDH19, CPOX, B3GAT1, EGLN3, ARHGEF28, SCHIP1, RIPOR1, ELK1, NCBP1, ACAP2,
GSE1, GSPT1, TMEM150C, GABRA5, FAAH, MED10, RPS14, ZEB2, CPNE8, NDST3, RNFT1, DHX33, NSD3, DNAH9, FBRSL1, ZNF286A, DLG4, KBTBD2, PPM1E, KIF1C, MINDY3, GRIA2, MUC20, CTRB2, NUMBL,
FBXO34, PCDH20, TOMM34, TRAIP, TMEM74, UNC5A, CAMTA2, ATP13A3, FKBP1A, NAT14, YEATS2, LCLAT1, FBXW4, NPR3, WARS2, FOXRED2, NFIB, IQCC, SCN8A, NR4A3, WFS1, PLEKHG5, MMD2, IGFBP4, DDN,
CMKLR1, MYLIP, RMND5B, DNASE1L2, MAK16, SLC50A1, ACVR1, IPMK, DUSP4, ZNF382, CBR4, NAA35, USF1, RAPGEF5, ARPC1A, PYGO1, USP46, MED24, ROCK1, SLIT3, TVP23B, FAM131A, ARF3, AHDC1, MRTFA,
PFAS, FOXN4, PPP1R15B, DUSP6, LMO1, BMS1, GTPBP1, TUT7, ZFC3H1, API5, SND1, LRP1, SELENOW, DAPK1, FANCD2, YBX3, DNAL1, COPZ2, JPH1, ZBTB20, DYNLL1, ZNF706, CDC42SE2, AASDH, CADM2,
XPOT, SSX2IP, CDH11, ABI2, GDF5, HTR1A, DSCAML1, PRPF39, EIF3E, ADNP, SOWAHA, KDM4C, ARPC2, SLC4A7, LCT, ELK4, TRIM33, ZBTB16, POR, PRDM15, DCTN6, IP6K1, MDM4, RAMP1, SPON1,
PPP3CB, PIP5K1A, MTX1, HNRNPK, GOLM2, ORC2, SLC39A1, BCL11A, GPN1, GLT8D2, BORCS5, GRP, WASF1, PJA2, RNF2, CBL, NGF, DTX4, TAB2, CCDC169, CTSG, LARGE1, NHSL1, ADNP2, NLGN3,
CCDC43, TNFRSF25, MCHR1, EPHA4, ABCE1, SUSD6, PCGF6, FAM171B, KIAA1191, CHRM1, MIMS2, PIP4K2C, CEBPA, PORCN, ATP6V1D, MAP2K4, SKIC8, PIP5K1B, RHOB, KHDRBS3, RAB3IP, GRPEL2, PCDHGA5, SF3B1, TNR,
TMEM8B, CERS1, SMYD5, MCL1, TCF4, ALAS1, SEPHS1, TOPORS, MSTN, MRPL30, DCLK2, KPNA4, HTR3A, WDR13, WASHC3, ARHGEF26, WSCD2, RTP4, TSPYL1, PHF14, NDUFAF3, RAPGEF2, SLC46A1, ARGLU1, NCOA1,
CFP, H2BC4, NADK, DDX10, LRIG2, NXT1, DLG3, ORC6, DNAJB11, OFD1, TNFAIP6, DGKG, SINHCAF, PIK3R2, GPD2, TRIM23, COMMD3, KCTD12, RASL11B, ASH1L, GPD1, C2CD5, OSBPL6, ROR1, COL7A1,
PLPP6, MPV17, OAZ3, HABP2, NARS2, NCOR1, NKAP, CPT1C, UBE2G2, PSMB2, KCTD6, GALNT18, STAG1, FKBP8, SEC23IP, DHRS7B, STX6, PFKL, VIPAS39, GAPDHS, PTOV1, RHOT2, HPCA, NDST4, THAP11,
PTPDC1, CCNY, CGA, ZMYND11, SEMA6C, EFHB, RNF167, TFF1, TET1, SKIC2, GALNT16, HNRNPAB, MGAT4A, CDC42SE1, DCTN2, RTF1, HSH2D, PLPPR4, RNFT2, FBN1, RSF1, EXOC4, DAB1

Low expression (360):
TINAGL1, RAPGEF6, PLD1, MYOM2, CCR2, OGFOD3, CAMK2D, CD48, LOC101929327, PLCXD2, TAS2R46, IQCF1, GPR153, OOSP2, LRRC8A, GPR6, SESN3, CCNO, LGR5, ZDHHC19, RASSF2, TMC7, FBXO3, NHERF2, TMEM236,
GSTCD, TAS2R41, MAGEB1, ARHGEF15, KRT26, NRG2, TINAG, MRGPRD, CUX2, FXYD4, PEAR1, VWA5B2, EFEMP1, MICAL3, TTF2, CASKIN2, RNF152, TIMM22, HIP1R, SH3TC1, TIMP2, FAM151B, FLYWCH2, A3GALT2, TAP1,
SLC25A31, TLR2, NELL1, SPP1, CFAP206, C16orf78, ITGA10, SLC8B1, ACLY, MYBBP1A, SLC8A3, TMEM45A, POLK, ETNPPL, TTC39A, WHRN, CTNNA3, ASB4, ZNF516, RASA4, ITGAD, RIPOR3, KRT7, CACNG4, SERPIND1,
ASB12, GRIA4, DNAJC27, TNRC6A, ECE2, GTF2IRD1, ATOH1, C1orf50, PRUNE2, CHML, ELMO3, TREX2, RRAD, ITGA3, SLC12A3, MOB3B, ABCC12, GPR68, MSL1, MAEL, DCT, CDH7, TFB1M, ADARB1, KBTBD11,
TAPBP, MYO1H, MYO10, CCR3, TSPAN17, ARHGAP30, LY96, EPPIN, LYZL6, FGF12, SRXN1, AMY2B, MYBL1, AKAP12, DLST, HFM1, GOLT1A, PDE6D, CDHR1, IL2RG, NOVA1, PRPS1L1, ANKRD34C, RRM1, ENTPD2,
ATP2C1, ZNF385A, SLCO1B3, SARDH, LIMK2, SLC30A9, FBRS, OR4E2, MT-ND3, TMEM145, MINAR1, CSDC2, TMTC4, CFAP263, LCORL, GJD4, CACNA2D2, ANO6, GRIN3B, GBE1, TBC1D4, PLA2G4A, MZF1, PI4K2B, STXBP1,
SH2D3C, MAP6, FERMT3, ANXA5, IGFBP7, GRK5, SPATA22, CD74, SAMHD1, FIGN, NPHP3, POLD1, GGN, MAB21L3, DTNA, KIAA0513, NID1, MRPS7, SLC10A7, TAS1R3, OR2T6, SGSM1, LPIN1, MBD5, LDHD,
VAT1L, EMC8, ELMO1, KLHL25, FAM162B, MYBPC3, TMEM207, TIMP1, SNORC, SPOCK1, TAS2R60, LEF1, CNTFR, PBK, DDHD1, GALM, ADHFE1, LOC102723899, SPTLC2, IGSF3, AANAT, COL15A1, GIPC2, CYTIP, PACC1,
GPR119, XIAP, PAIP2B, OR10C1, ISL1, LILRB4, MAPT, LGMN, GPR141, SOS2, BLVRA, DSG3, DNAJC19, APP, APC2, TTC29, FAM209B, HAPLN2, CDHR2, PRSS41, ENTPD3, ARRB1, RTL8B, TCF21, PBX3,
STEAP4, STRA13, SLC45A2, KCTD19, RASSF8, KAT2B, GOLT1B, VCP, GPX5, TMEM209, MYC, ADCYAP1, TSPAN4, LYZ, KGD4, RIDA, GPR156, PRDX4, ZNRF1, NAT1, PDGFRL, DRC3, BPIFA1, ADAM30, SLC25A24,
VMO1, IMPA2, TLN1, SPATA20, EVL, TMEM41B, BHMT2, SERPINB7, FFAR4, GK2, ZNF208, DRAM2, BTC, OR56A4, TNS2, KCNT1, RGS7, ADCY10, PDP2, DNAJC11, ECHS1, LLPH, LY6D, SLC26A3, FAM219B,
UGT1A4, MGST2, SOX17, RND1, COL16A1, ARHGAP36, PCP4, OSER1, S100A6, FAAP100, TATDN2, SLC1A7, MCOLN3, GRIP2, RET, RAD51AP1, CHD6, EFR3B, DNMBP, PDGFRB, FBXW10, OAS2, MBD3L1, ANKRD22, HHATL,
HOXC6, GABRG1, ZC2HC1C, TAS2R40, MAVS, GLB1L, DNLZ, CBLIF, LIPE, LOC730159, PHACTR4, RIMOC1, RCAN2, SLC5A12, CDCP1, PRSS21, PODXL2, COCH, CITED1, TEX36, BBC3, FADS6, PITPNM3, LAMA3, SRD5A1,
PCSK6, SDR39U1, GSR, FCGRT, KIF5A, LRP2BP, RIT2, GNGT1, ALS2CL, UNC45B, OMG, DYNLT5, NDN, TMEM39A, PBLD, PRIM1, SAMD4A, FABP12, CLCN5, CAVIN1, VWA1, PLIN4, SDF2, GLRA3, ECI2,
PSMB11, AGAP1, MTHFD2, ANGPTL4, LOC100505478, RSAD1, ITM2A, SHISA9, SEPTIN10, YIF1A

Gene list: Field CA1, stratum radiatum
